Gene list: positive regulation of cilium-dependent cell motility
Species: Homo sapiens
Database: Harmonizome dataset GO Biological Process Annotations 2023
Link: http://amigo.geneontology.org/amigo/term/GO_2000155
Set type: biological process
Association: gene-biological process associations from curated gene annotations
Measurement: association by literature curation

Genes (7):
- CFAP69 (cilia and flagella associated protein 69)
- PGAM4 (phosphoglycerate mutase family member 4)
- RNASE10 (ribonuclease A family member 10 (inactive))
- TAC4 (tachykinin precursor 4)
- TACR1 (tachykinin receptor 1)
- TACR2 (tachykinin receptor 2)
- TACR3 (tachykinin receptor 3)
